Organism: Homo sapiens
Source: miEAA, miRBase Cluster precursor

microRNAs (6):
- hsa-mir-106a
- hsa-mir-18b
- hsa-mir-19b-2
- hsa-mir-20b
- hsa-mir-363
- hsa-mir-92a-2

microRNA set: chrX 134169378 134170278
